# hyperglycaemia

Organism: Homo sapiens
Source: Harmonizome dataset GeneRIF Biological Term Annotations
Set type: biological term
Association: gene-biological term associations from literature-supported statements describing functions of genes
Measurement: association by literature curation

Genes (28):
TLR4 IDE GCK GYS2 FASN GFPT2 ITGAV SERPINE1 LEP ITGB4 CD40LG MCAM TLR2 MYC NAMPT DPP4 KDR PON1 IL6 SLC38A4 APPL1 AMPD1 HNF1B IAPP C3
ADIPOQ ENPP1 TXNIP
